Organism: Danio rerio
Source: FishEnrichr library GO Biological Process 2018
Set type: genes annotated to a Gene Ontology biological process

Genes (26):
- vac14 (vac14 homolog (S. cerevisiae))
- egfra (epidermal growth factor receptor a (erythroblastic leukemia viral (v-erb-b) oncogene homolog, avian))
- fgfr2 (fibroblast growth factor receptor 2)
- fynb (FYN proto-oncogene, Src family tyrosine kinase b)
- csf1ra (colony stimulating factor 1 receptor, a)
- tie1 (tyrosine kinase with immunoglobulin-like and EGF-like domains 1)
- erbb4b (erb-b2 receptor tyrosine kinase 4b)
- erbb3b (erb-b2 receptor tyrosine kinase 3b)
- ek1 (eph-like kinase 1)
- erbb4a (erb-b2 receptor tyrosine kinase 4a)
- kitb (KIT proto-oncogene, receptor tyrosine kinase b)
- fyna (FYN proto-oncogene, Src family tyrosine kinase a)
- mrnip (MRN complex interacting protein)
- ephb3a (eph receptor B3a)
- met (MET proto-oncogene, receptor tyrosine kinase)
- kita (KIT proto-oncogene, receptor tyrosine kinase a)
- mst1ra (macrophage stimulating 1 receptor a)
- kdr (kinase insert domain receptor (a type III receptor tyrosine kinase))
- fgfr4 (fibroblast growth factor receptor 4)
- ptpra (protein tyrosine phosphatase receptor type A)
- mst1rb (macrophage stimulating 1 receptor b)
- fgfr3 (fibroblast growth factor receptor 3)
- erbb3a (erb-b2 receptor tyrosine kinase 3a)
- csf1rb (colony stimulating factor 1 receptor, b)
- ntrk1 (neurotrophic tyrosine kinase, receptor, type 1)
- yes1 (YES proto-oncogene 1, Src family tyrosine kinase)

Gene list: ephb6
